Organism: Homo sapiens
Source: DisGeNET, all sources
Class: Mental or Behavioral Dysfunction

Score 0.1 to 0.3 (3):
- KRT7 (keratin 7)
- TAL1 (TAL bHLH transcription factor 1, erythroid differentiation factor)
- SCLY (selenocysteine lyase)

Score below 0.1, mostly text-mined (18):
GAD1, SLC6A4, BDNF, COMT, GLI3, HTR2A, LEP, OPRM1, TGFB1, TNF, TPH1, TTN, PPRC1, IFT122, GRHL3, TBATA, NPSR1, PSC

Disease: Somatization
UMLS: C0149779
